microRNA set: EPHX2
Species: Homo sapiens
Database: miEAA, NPInter mature

microRNAs (6):
hsa-miR-10a-3p hsa-miR-3190-5p hsa-miR-506-3p hsa-miR-544a hsa-miR-576-3p hsa-miR-589-3p
